# regulation of DNA double-strand break processing

Organism: Sus scrofa
Source: Gene Ontology annotations
Aspect: biological process
Evidence codes: IBA biological aspect of ancestor; IEA electronic annotation

Any process that modulates the frequency, rate or extent of DNA double-strand break processing.

Genes annotated directly (1):
- HELB (DNA helicase B): involved in, IBA; IEA

Identifier: GO:1903775
Parent terms: is a regulation of DNA metabolic process
Regulates: regulates DNA double-strand break processing
